Set: Type B Pancreatic cell - Pancreas
Species: Homo sapiens
Database: Enrichr library HuBMAP ASCTplusB augmented 2022
Set type: marker genes of a cell type
Resource: https://hubmapconsortium.github.io/ccf-asct-reporter/

Genes (105):
CPLX2, KCNH6, ADGRV1, PHYHIPL, INS, NRXN1, BEX1, ELAVL4, ST8SIA3, CELF3, DUSP26, UBE2QL1, HEPACAM2, CELF4, KCNMB2, MYO3A, GJD2, SST, DPP6, ST18, NEUROD1, SLC30A8, GLP1R, GCG, SSTR3,
DTNA, NPTX2, UCHL1, RFX6, SCG3, GRIA3, KCNK16, GRIA4, ACTL6B, CACNA1B, UNC79, TNR, CDH22, ENTPD3, SYT4, SERTAD4BP, PGR, TTR, SLC2A2, GAD2, SLC8A3, EDN3, SCG5, ENPP2, RAB3C,
PDZRN3, HLF, SEMA6D, CADPS, RCAN2, NEXMIF, PEG3, KCNB2, RXRG, BEND5, CHRNB2, SHISA6, PCDH17, SNAP91, DLK1, TMEM196, SCGN, TMEM132D, SYP, MAGEL2, SIM1, HMGCLL1, UCN3, GDAP1L1, KCNK17,
SHISAL2B, PPP1R1A, PCSK2, KCNA5, KCNJ6, CHL1, PAK3, ABCC8, STMN2, CNTN1, CFC1, G6PC2, PCSK1, ELAPOR1, RIMBP2, GC, CHGA, GRIA2, INSM1, MAPK10, NRCAM, NOL4, LHFPL4, NKX2-2, CASR,
PTPRN, RUNX1T1, SEZ6L, MYT1L, CSRNP3
